Organism: Rattus norvegicus
Source: miEAA, MNDR mature

microRNAs (3):
- rno-miR-101a-3p
- rno-miR-210-3p
- rno-miR-27b-3p

microRNA set: Osteoarthritis
